NKX2-4 (NK2 homeobox 4)
Homo sapiens, ChEA3 tissue library, lymphatic

Content: genes co-expressed with the factor in samples of this tissue

Co-expressed genes (300):
KRT8P13, HSPA8P6, RP11-708H21.1, RP11-270L13.1, NAV1, CCDC86, VEPH1, GPR176, POFUT1, KRT18P11, OGFRL1, MTHFD1L, IFNWP19, HMGN2P21, NAV2, PYGL, CDH2, RIN1, BDNF, CTB-60B18.10, AC009299.5, SLC22A4, DONSON, TSPEAR, NEFH,
SAPCD2P1, SERPINE1, MTND4P6, CCN2, GPAA1P2, IFNE, TRAM2, UQCRFS1P3, GPAA1P1, XXBAC-BPG32J3.22, RCN1, AC073464.11, RPL7P55, KIAA1549L, AMOTL1, LA16C-349E11.1, TOMM40, TMEM158, GBX2, DPY19L4, RP11-464D20.2, SPOCD1, RP11-434D12.1, GTF2IP8, NACAP6,
ZNRF2P2, HOXB7, OR6M2P, FERD3L, LY6K, KIAA1614, CCDC92B, EI24P3, STEAP1B, TAF7L, WLS, HAUS2, MEIOB, F8A2, RP11-388E23.3, RP11-195B21.3, AC234582.2, L3HYPDH, RHOBTB3, LZTS2, FGF5, GPR162, KDM4D, GNPNAT1, RFPL1,
EMC1, LRRC8B, FGF7P2, RP1-290F12.3, RP11-760D2.4, CCDC181, RP11-195F19.5, MT2P1, NES, PLA2G15, RP11-12A20.13, P3H3, SERPINH1, NRP1, NBPF4, RP11-1085N6.1, SH2D5, RUSC1, HELZ2, STXBP5, ABL2, AC005307.3, RP11-1223D19.1, SCN8A, FAM91A3P,
AC073464.7, CAPN5, NIBAN2, MEI4, CYP4F60P, FBN2, KRT8P49, SLC30A5, RP11-334E6.4, RASA4DP, AC108938.5, ZBTB45P1, MICAL2, PFN3, SLC71A2, SLC35G2, CBY1, FAM187A, OS9, CYP4A26P, BRD3OS, SPAAR, RP11-250H24.2, UNC119B, AC240274.1,
DNAAF19, CYP4F25P, RP11-236F9.2, APIP, SCAMP1, H3P4, CT62, ADAM5, E2F4, KRTAP2-3, CD59, MTRF1L, RP11-145E5.5, TXNRD2, ATE1OSP, AC023908.1, RGMB, PCBP2, KRT18P24, POPDC3, RP11-74M13.6, TANGO6, GCK, VIM, SRGAP2B,
SMURF1, RP11-407P15.1, RP11-1223D19.2, RP11-307F22.2, PTCHD3P1, NR2E3, ELOA, NUDT3, LRRC38, ALX3, FAM182B, KRT34, RBMY1F, GRIP2, ALG10, TRIOBP, SAPCD2, RP1-172H20.4, CLIC4, LINC03124, SNX18P5, AP005242.1, REP15, CD109, ANKRD63,
SRP54-AS1, RP5-1121H13.1, RP11-481L19.3, DESI1, SUGT1P1, CTD-3162L10.5, TUBA1B, AC016582.2, CR848007.2, PFN1P6, ZNF57, CT83, CTD-2116N17.1, RP11-989E6.13, NKX6-2, HOXB4, SLC6A15, AC213203.1, RP11-175M2.1, UCHL1, MGAT2, MBLAC1, CST13P, POM121L9P, AC087499.9,
RP3-511B24.5, PINK1, CTNNBIP1, ZBTB45P2, CSPG4P11, SLC25A24P1, RP11-215A19.2, TAS2R1, STRIP1, ZNF883, CATSPERZ, MANEAL, ZSWIM8, XX-FW81066F1.2, FUT4, SMIM10L2B, MBL1P, BPI, C16orf82, PDPK1, TFPI2, SMURF2P1, OMP, GPR79P, PFN1P3,
RP13-33H18.1, GLUD1P2, RP11-382B18.5, ANKRD20A3P, RP11-22C8.1, AC027612.6, RP11-50E11.2, AC006116.20, CCDC196, TUBA3C, ZNF560, WASHC2A, CXorf51B, RP11-249L12.1, XIRP2, ABHD16A, RP11-467J12.3, RP11-574E24.3, RP11-182J1.14, RPSAP65, PPP1R2P1, RP11-23J9.6, RP11-23J9.7, SIAH1P1, RPS21P4,
APBA1, HAPSTR1, CADM3, ZNF710, XXBAC-BPG32J3.20, SEC22B, RP11-402G3.3, AC009518.3, POLDIP2, CYP4F29P, OR2C3, RP11-12N13.1, RP5-937E21.8, FOXD1, TSSK1B, RNY4P13, RP11-322N21.2, H2BC1, CEP164P1, TPTE, RP11-403I13.9, ZNF705A, DEFB109D, MLEC, IQCF5,
CAPN2, PDPR, CCDC150P1, PRM2, OR7E13P, CSPG4P5, RNASE11, RP11-690I21.3, HSFY2, RP1-152L7.5, HOXA3, LAP3, CTD-2666L21.1, RP11-84A14.6, RP11-403I13.4, SULT1A3, ANKFY1, AC004381.8, RP11-262H14.11, OR5BK1P, WRN, PPP1R2B, RP11-505K9.4, MTND6P3, MRPL35P3
